Organism: Drosophila melanogaster
Source: FlyBase gene groups

Members (10):
CG12279, CG3021, Ctu1, Ctu2, Las, mal, Mocs2A, Mocs2B, Nfs1, Uba4

Gene group: Sulfurtransferases (SUTS)
Identifier: FBgg0001128
Parent terms: subgroup of Sulfur-containing group transferases (TTSG)
